Gene list: nmu
Organism: Homo sapiens
Source: Harmonizome dataset GeneRIF Biological Term Annotations
Set type: biological term
Association: gene-biological term associations from literature-supported statements describing functions of genes
Measurement: association by literature curation
neuromedin U.  (NCBI Entrez Gene Database, 10874)

Genes (8):
ADRB2 GHSR HGF MET MYB NMS NMU NTSR1
